Structure: ventral acute muscle 3
Species: Drosophila melanogaster
Database: Alliance of Genome Resources curated wild-type expression
Description: The third dorsal-most ventral acute muscle of larval abdominal segments A1-7. This muscle is attached to the posterior intrasegmental apodeme (ina2) of its segment (Campos-Ortega and Hartenstein, 1997). A muscle referred to as ventral acute muscle 3 is found in each of segments A1 to A7 (Bate, 1993).
Identifier: FBbt:00058426
Synonyms: A1-7 ventral acute muscle 3; abdominal ventral acute muscle 3; muscle 29; muscle 29 - ventral external oblique; VA3; ventral superficial 1
Parent terms: is a A1-7 ventral acute muscle
Child terms with annotated genes: muscle cell of ventral acute muscle 3 (5); abdominal 1 ventral acute muscle 3 (2); abdominal 2 ventral acute muscle 3 (2); abdominal 7 ventral acute muscle 3 (2)

Genes expressed here (1):
- dpr10 (defective proboscis extension response 10): (embryonic stage 15, in situ reporter) PMID:30714906; (embryonic stage 17, in situ reporter) PMID:30714906; 1 more

Further genes annotated to more specific terms (5):
- ap (apterous)
- bon (bonus)
- Con (Connectin)
- mtSSB (mitochondrial single stranded DNA-binding protein)
- Poxm (Pox meso)
